# Metastatic

Organism: Homo sapiens
Source: Enrichr library Enrichr Users Contributed Lists 2020
Set type: gene lists contributed by users
Resource: https://maayanlab.cloud/Enrichr

Down-regulated or lower (46):
MAGEA12, PRB1, PRSS1, NBEAL2, PRB3, MAGEB2, SMPD3, PRSS2, PRSS3P2, MAGEB1, SH2D5, CLTA, CYP2AB1P, TBCC, DEFB126, FAM110C, MVD, PRH2, MAGEA9B, MAGEA11, MROH2A, VEGFC, XPNPEP3, SUB1, CRCT1,
MAGEA3, PRH1, RPS21, MAGEA9, CEACAM21, MAGEA10, MAGEA6, MAGEB4, MAGEA2B, FBLIM1, TSN, MAGEA1, PRSS3, HPDL, KCNK6, PRB4, PEX26, MAGEA8, MAGEA4, PRB2, MAGEA2
